Organism: Homo sapiens
Source: GenCC gene-disease validity submissions

Genes (1):
- SYN1 (synapsin I): moderate (x-linked, Ambry Genetics); strong (x-linked, Labcorp Genetics (formerly Invitae)) PMID:14985377 PMID:21441247; moderate (x-linked, Laboratory for Molecular Medicine); supportive (x-linked, Orphanet) PMID:14985377; 1 more

Disease: epilepsy, X-linked 1, with variable learning disabilities and behavior disorders
Identifier: MONDO:0010339
